Organism: Homo sapiens
Source: Enrichr library Rare Diseases AutoRIF Gene Lists
Set type: genes associated with a disease
Resource: https://amp.pharm.mssm.edu/geneshot/

Genes (106):
C3, CA1, MBP, TAT, HMGB1, SRI, TGFB1, PTGS2, REN, FGR, SOD1, GSK3B, EFS, MSN, KCNQ3, BAX, CASP8, NF1, NOS3, NUCLEOLIN, AGA, ACE, DCX, CHIA, CA2,
COL4A1, MTHFR, ANG, F2, ERG, GLS, CD68, S100B, LGALS3, SMAD2, SRC, PVR, FOS, DBP, PROCR, SCD, JAK2, NOTCH1, CD34, COIL, CA3, APP, VIP, ADAMTS13, CASP3,
CRP, HIF1A, CXCL12, GALE, CD14, FGF2, CX3CR1, F8, APC, MMD, MAP2, ARC, INS, ICAM1, RHO, CD4, CAD, MSC, RHOA, TLR4, LSS, FAU, NGF, MPI, KY,
HP, POR, CAPS, BAD, PIP, TPM3, GFAP, CASP9, VWF, TTPA, GDNF, G6PD, NOS1, NOTCH3, STAT3, F5, TNF, KCNQ2, PSD, TG, GAN, SP1, PRKN, ASL, MAK,
CXCR4, DAO, TERT, EPO, BDNF, CASP1

Gene set: Neonatal stroke
